Organism: Homo sapiens
Source: Harmonizome dataset DISEASES Text-mining Gene-Disease Association Evidence Scores
Set type: disease
Association: gene-disease associations from automated text-mining of biomedical literature
Measurement: association by text-mining

Genes (75):
- CEMP1 (cementum protein 1)
- CD4 (CD4 molecule)
- CD79A (CD79a molecule)
- DHFR (dihydrofolate reductase)
- ALLC (allantoicase)
- TPI1 (triosephosphate isomerase 1)
- TMEM131 (transmembrane protein 131)
- IMPDH1 (inosine monophosphate dehydrogenase 1)
- RPLP2 (ribosomal protein lateral stalk subunit P2)
- ARPC2 (actin related protein 2/3 complex subunit 2)
- DBI (diazepam binding inhibitor, acyl-CoA binding protein)
- TSPO (translocator protein)
- CKM (creatine kinase, M-type)
- DERA (deoxyribose-phosphate aldolase)
- GPS1 (G protein pathway suppressor 1)
- AHCY (adenosylhomocysteinase)
- STRADA (STE20 related adaptor alpha)
- WASL (WASP like actin nucleation promoting factor)
- CSNK2B (casein kinase 2 beta)
- LCT (lactase)
- TK1 (thymidine kinase 1)
- UCKL1 (uridine-cytidine kinase 1 like 1)
- UCK1 (uridine-cytidine kinase 1)
- ACSS2 (acyl-CoA synthetase short chain family member 2)
- TMEM245 (transmembrane protein 245)
- UCK2 (uridine-cytidine kinase 2)
- DEFA5 (defensin alpha 5)
- IL2 (interleukin 2)
- ATAD2 (ATPase family AAA domain containing 2)
- HSPA4 (heat shock protein family A (Hsp70) member 4)
- LTF (lactotransferrin)
- SST (somatostatin)
- GCH1 (GTP cyclohydrolase 1)
- IL12B (interleukin 12B)
- IL10 (interleukin 10)
- SLC9A3 (solute carrier family 9 member A3)
- UPRT (uracil phosphoribosyltransferase homolog)
- RING1 (ring finger protein 1)
- CAMK2B (calcium/calmodulin dependent protein kinase II beta)
- TAC1 (tachykinin precursor 1)
- ELOVL6 (ELOVL fatty acid elongase 6)
- SPSB1 (splA/ryanodine receptor domain and SOCS box containing 1)
- PER1 (period circadian regulator 1)
- MRPL49 (mitochondrial ribosomal protein L49)
- IL4 (interleukin 4)
- CCL4L2 (C-C motif chemokine ligand 4 like 2)
- PCLAF (PCNA clamp associated factor)
- CCL4L1 (C-C motif chemokine ligand 4 like 1)
- TNF (tumor necrosis factor)
- GYPA (glycophorin A (MNS blood group))
- TYMS (thymidylate synthetase)
- CAMP (cathelicidin antimicrobial peptide)
- NDUFAB1 (NADH:ubiquinone oxidoreductase subunit AB1)
- PTPRC (protein tyrosine phosphatase receptor type C)
- LCK (LCK proto-oncogene, Src family tyrosine kinase)
- IGHV3-30 (immunoglobulin heavy variable 3-30)
- POLI (DNA polymerase iota)
- ALPG (alkaline phosphatase, germ cell)
- ALPP (alkaline phosphatase, placental)
- ALPL (alkaline phosphatase, biomineralization associated)
- CTTN (cortactin)
- CD40LG (CD40 ligand)
- TACR1 (tachykinin receptor 1)
- SRCIN1 (SRC kinase signaling inhibitor 1)
- MIR221 (microRNA 221)
- CIITA (class II major histocompatibility complex transactivator)
- UBE2K (ubiquitin conjugating enzyme E2 K)
- CAMK2G (calcium/calmodulin dependent protein kinase II gamma)
- PFN4 (profilin family member 4)
- MBL2 (mannose binding lectin 2)
- ARHGEF1 (Rho guanine nucleotide exchange factor 1)
- VIP (vasoactive intestinal peptide)
- ACTG1 (actin gamma 1)
- EXT1 (exostosin glycosyltransferase 1)
- EIF2S1 (eukaryotic translation initiation factor 2 subunit alpha)

Set: cryptosporidiosis
A coccidiosis that involves a parasitic protozoan infection of the intestine of humans and a wide range of animals caused by Cryptosporidium species, through contaminated water and food, The symptoms include watery diarrhea, dehydration, weight loss, abdominal pain, fever, nausea and vomiting. Cryptosporidium infections have also been found in other digestive tract organs, the lungs, and conjunctiva. Immunocompromised persons are at greater risk of developing the infection. (Human Disease Ontology, DOID_1733)
